# gliogenesis

Organism: Homo sapiens
Source: miEAA, miRPathDB GO Biological process mature

microRNAs (46):
hsa-miR-101-3p, hsa-miR-107, hsa-miR-1181, hsa-miR-125a-5p, hsa-miR-126-3p, hsa-miR-128-1-5p, hsa-miR-130a-3p, hsa-miR-130b-3p, hsa-miR-133a-3p, hsa-miR-133b, hsa-miR-138-5p, hsa-miR-140-5p, hsa-miR-145-5p, hsa-miR-146a-5p, hsa-miR-1471, hsa-miR-155-5p, hsa-miR-185-5p, hsa-miR-193a-3p, hsa-miR-199a-5p, hsa-miR-200a-3p, hsa-miR-200b-3p, hsa-miR-200c-3p, hsa-miR-203a-3p, hsa-miR-204-5p, hsa-miR-205-5p,
hsa-miR-206, hsa-miR-21-5p, hsa-miR-22-3p, hsa-miR-223-3p, hsa-miR-29a-3p, hsa-miR-29b-3p, hsa-miR-301a-5p, hsa-miR-326, hsa-miR-34a-5p, hsa-miR-34c-5p, hsa-miR-3617-5p, hsa-miR-376a-5p, hsa-miR-378a-3p, hsa-miR-422a, hsa-miR-429, hsa-miR-451a, hsa-miR-4761-3p, hsa-miR-494-3p, hsa-miR-641, hsa-miR-9-3p, hsa-miR-9-5p
